megagametophyte
Homo sapiens, Harmonizome dataset TISSUES Text-mining Tissue Protein Expression Evidence Scores

The female gametophyte produced by a megaspore. (BRENDA Tissue and Enzyme Source Ontology, BTO_0000842)

Set type: tissue
Association: protein-tissue associations from automated text-mining of biomedical literature
Measurement: association by text-mining

Genes (114):
ANAPC4, CDC26, ANAPC13, GNL2, AGPS, CLP1, POP5, GNL1, EFTUD2, RPP30, ADH5, LSM4, PDCD11, RPL10, GUSB, ABI3, AP1M1, RPA1, NIPA1, DBF4, SEC24B, CPSF3, EXOC7, PIGG, SMARCA1,
MYB, AGL, CACNA1B, GOT1L1, PGM2, ARG2, IDH2, VILL, IDH1, BUB3, CDC16, POLD1, VPS11, NOB1, INCENP, CHMP2A, DDX47, PTDSS1, GLUD2, GPT2, HMX2, ARG1, SEC24A, YARS1, PGM3,
METTL13, GLUD1, TUB, NAGLU, MRS2, HM13, SYCN, GPR15, ADH4, TP53INP1, GPT, PYGB, PYGL, PYGM, SLK, ADH1A, TUBA1A, ADH1B, ME3, CSNK2A1, TERF1, CALR, CR2, ASNS, CD226,
CSTB, ISG15, CYP20A1, PIWIL1, AOX1, GPAT4, CARS1, GOLPH3, UBE2S, PRDX6, EN1, EEF1A1P6, AXIN2, MCM7, LAP3, MEA1, UBE2K, UBE2H, NDUFAB1, CASP6, CNTN2, PCK2, NLE1, PNPLA2, TPI1,
FER, PCK1, EEF1A1, MMUT, ACO2, PFN1, ACP3, MTR, FBLL1, GAPDH, G6PD, RAD51, PPP1R12A, OAT
